negative regulation of viral genome replication
Danio rerio, Gene Ontology annotations

Any process that stops, prevents, or reduces the frequency, rate or extent of viral genome replication.

Identifier: GO:0045071
Synonyms: down regulation of viral genome replication; down-regulation of viral genome replication; downregulation of viral genome replication
Parent terms: is a regulation of viral genome replication; is a negative regulation of viral process
Regulates: negatively regulates viral genome replication
Aspect: biological process
Evidence codes: IDA direct assay; IEA electronic annotation; ISS sequence or structural similarity

Genes annotated directly (3):
- mavs (mitochondrial antiviral signaling protein): involved in, IEA
- n4bp1 (nedd4 binding protein 1): involved in, ISS
- usp5 (ubiquitin specific peptidase 5 (isopeptidase T)): involved in, IDA PMID:32407768
